Organism: Homo sapiens
Source: DSigDB
Evidence: ChEMBL activity

Targets (1):
- RECQL (RecQ like helicase): Potency 5623.4 nM

Compound: DIETHYLENETRIAMINE
